Organism: Homo sapiens
Source: Enrichr library Enrichr Users Contributed Lists 2020
Set type: gene lists contributed by users
Resource: https://maayanlab.cloud/Enrichr

Genes (265):
CYSLTR1, CDH5, RARG, NR5A2, TANC1, ECSCR, ANGPT2, CDK17, SH2B3, PTPRE, LAMA4, HMCN1, ADPRH, GRAPL, OR51E1, SEC14L1, ITGB1, EPC1, ESM1, ARHGEF15, DPYSL2, RCSD1, AFAP1L1, CDC14A, LCA5,
SLC35A5, RSU1, RBMS2, ARHGAP25, ZNF878, ZNHIT6, CLEC14A, AFAP1L2, CLEC1A, PALMD, FBXL7, PEA15, PLXNA2, DLL4, SEMA3F, MYLIP, PTPRB, GNAI2, CNOT8, FCHSD2, GNG2, SEMA6B, MMRN2, REV3L, SNRK,
TJP1, GRAP, HSPG2, ERG, CLDND1, SMAD7, UBE2J1, ASTE1, STARD13, MEF2D, PRPF38A, CNBP, SH3GLB1, SPRY4, PLEKHG1, NOTCH1, PCDH17, UVRAG, SOCS5, LAMC1, TAF11, KBTBD2, S1PR1, PDGFD, CDH13,
ARHGAP31, VAMP3, RPS6KA2, GJC1, SIPA1L2, TUBD1, KCTD20, A2M, ACVRL1, NID1, CALCRL, TUBGCP3, RHOJ, OLFML2A, ZNF25, KLHL20, SHROOM4, BNIP2, ARHGEF10, GIT2, AP3M2, JAM3, STON1, ELK3, ARHGEF17,
GRK5, IL3RA, PTPRK, KLF12, SWAP70, TBC1D12, IPO11, ANKRD50, CD93, PDGFB, BTBD10, MCAM, PDCL, INSR, CRTC3, ZNF143, PRDM1, LDB2, ZEB2, PHACTR2, MYL12B, FLT1, UNC5B, SPRY1, PEAR1,
DCHS1, CASP8AP2, BTN2A2, GIMAP6, GIMAP4, ROBO4, PTPN12, PECAM1, RASAL2, MEF2C, SH2D3C, ATF7, HIP1, TAF5, SCARF1, DISC1, TCF4, NRP1, NRARP, YPEL2, THSD1, TNFAIP1, LMO2, TRPC4, HECA,
PDE4B, ARAP3, UACA, HDAC1, SEMA4C, OAZ2, FRMD4B, SPOP, MYL12A, GJA1, EPC2, CSPG4, DUSP7, FKBP1A, ITGA1, BTN2A1, MAML1, UTRN, SHE, LAYN, P2RY1, EFNB2, TIPE1, SPRED2, BTBD3,
HEY2, RBMS1, MSN, PCDH12, L3MBTL3, NOVA2, COL4A2, RAPGEF4, STIM2, RBMS3, CTTNBP2NL, CYYR1, ITPKB, STOM, DLC1, LBH, DOCK9, CD34, CNST, PLK2, KCNE3, PSIP1, PGM2L1, EDNRA, ZNF532,
ENTPD1, ELF2, BCL6B, PIK3C2B, FYN, CALHM2, PDGFRB, COL4A1, HEY1, F2R, GPR176, FKBP1C, GPR4, TP53I11, KDR, MYO1B, SPARC, STON1-GTF2A1L, DAXX, GIPC3, CEP68, DOCK1, MAPK3, GIMAP7, ADAMTS5,
RFTN2, CBLB, RAPGEF5, MAP4K4, KHDRBS1, ESAM, CNRIP1, FMNL3, LIX1L, MYCT1, FLI1, LXN, KCTD15, MFAP3, ANKRD40, FAM163A, ARHGAP29, CTCF, CBL, PRKCH, GIMAP8, KCNJ2, JAG1, SPRED1, ETS1,
PBX2, LRRC8C, PRSS23, RASGRP3, CSGALNACT2, MSL2, PLSCR4, KCNN2, ARHGDIB, EXTL2, TIE1, PTK2, CTNND1, BTN2A3P, ZEB1

Gene list: CD200 ccRCC, dataset: 8g01q
